# translational initiation

Organism: Candida tropicalis MYA-3404
Source: Gene Ontology annotations
Aspect: biological process
Evidence codes: IEA electronic annotation

The process preceding formation of the peptide bond between the first two amino acids of a protein. This includes the formation of a complex of the ribosome, mRNA or circRNA, and an initiation complex that contains the first aminoacyl-tRNA.

Genes annotated directly: acts upstream of or within, IEA (12):
CTRG_00071, CTRG_00380, CTRG_04596, CTRG_06047, FUN12, IFM1, NIP1, PRT1, SUI1, SUI3, TIF11, TIF5

Identifier: GO:0006413
Synonyms: translation initiation
Parent terms: is a metabolic process; part of translation
